# Palmomental reflex

Organism: Homo sapiens
Source: Human Phenotype Ontology gene annotations

A type of primitive reflex characterized by an involuntary contraction of the mentalis muscle of the chin caused by stimulation of the thenar eminence of the palm.

Genes with this phenotype in their diseases (2):
- ATP13A2 (ATPase cation transporting 13A2): Kufor-Rakeb syndrome (OMIM:606693, 3/4)
- MME (membrane metalloendopeptidase): spinocerebellar ataxia 43 (OMIM:617018, 1/7)

Identifier: HP:0030902
Parent terms: is a Primitive reflex
